# response to endoplasmic reticulum stress (GO:0034976)

Organism: Caenorhabditis elegans
Source: WormEnrichr library GO Biological Process 2018
Set type: genes annotated to a Gene Ontology biological process

Genes (12):
Y59C2A.2, ero-1, pdi-2, Y56A3A.2, pdi-3, pdi-1, lrk-1, pink-1, kgb-1, shc-1, C14B9.2, M04D5.1
